GO term: mRNA editing complex
Species: Rattus norvegicus
Database: Gene Ontology annotations
Description: A protein complex that posttranscriptionally catalyzes insertion, deletion or substitution of nucleotides at multiple sites within nascent mRNA transcripts to produce mature mRNAs in eukaryotes.
Identifier: GO:0045293
Synonyms: editosome
Parent terms: is a catalytic complex
Child terms with annotated genes: apolipoprotein B mRNA editing enzyme complex (3)
Aspect: cellular component
Evidence codes: IDA direct assay

Genes annotated directly (1):
- A1cf (APOBEC1 complementation factor): part of, IDA PMID:16820530

Further genes annotated to more specific terms (2):
Apobec1, Rbm47
